Organism: Homo sapiens
Source: Enrichr library Azimuth 2023
Set type: marker genes of a cell type
Resource: https://azimuth.hubmapconsortium.org/

Genes (9):
- ACTG2 (actin gamma 2, smooth muscle)
- DES (desmin)
- FLNA (filamin A)
- IGFBP7 (insulin like growth factor binding protein 7)
- LMOD1 (leiomodin 1)
- PLN (phospholamban)
- PPP1R14A (protein phosphatase 1 regulatory inhibitor subunit 14A)
- SELENOM (selenoprotein M)
- TPM2 (tropomyosin 2)

Gene list: Lung V2 (HLCA)-ann Finest level-Fibromyocytes
